Organism: Homo sapiens
Source: Enrichr library TISSUES Experimental 2025
Set type: genes or proteins expressed in a tissue or cell type
Resource: https://tissues.jensenlab.org/Search

Genes (587):
TSPAN13, PJVK, SRP14, CNBP, PCMT1, SERINC1, OLA1, ATP5MK, SLC25A18, DDHD2, KIF5C, UBL5, MAP7D1, TPPP, PEG3, AARS2, THY1, ERH, HSPA5, SDHAF4, GRIA2, POLR3H, RPS14, APOD, PRDX2,
RPL14, UQCR10, TLE5, PPT1, COX4I1, CD63, RPL32, NAP1L3, INO80B, YWHAZ, SLC35E2B, HOPX, GNB1, ENO2, RPL9, KLC1, TSPAN3, HNRNPA2B1, FKBP1C, PNMA1, NUCKS1, DDAH1, CLTA, HINT1, EIF1B,
ANP32B, GPM6A, RPS11, RPL38, ABHD17A, HSP90AA1, SARS1, COX6C, OTUD6B, UQCRC1, RSF1, RPS27A, NDUFV1, PCSK1N, SH3GL2, SATB1, GANAB, SPTAN1, PPP3CA, DYNLRB1, NDUFAB1, NELL2, SCN1B, BASP1, POMP,
EEF1B2, ATP1A2, PGAM4, TMEM130, PCBP1, PFDN5, PARK7, SPATA9, USP11, LZTS3, DDX1, CBX7, REEP5, PAGE3, ATP5PB, NPPC, SNAP25, RPL28, TTBK1, RHOB, NDUFB9, ATP5F1B, SYNGR3, ISCU, RPS4X,
CAMK2N2, STMN4, ARNT2, B4GAT1, PRDX1, MAP1LC3B, ZNF365, ATP6V1D, CALM3, ALDH2, MLF2, NARS1, HDAC7, DDX24, RPS21, RPS3A, MYL6, PPP2CB, NDFIP1, PJA2, RPL23, PPP2R1A, EIF4G2, ATP5MJ, PREPL,
PNMA2, DDX55, UBC, HADHB, RPL35, ATP6V1G2, CNTNAP1, RPS24, MOAP1, RPLP0, DCTN2, NNAT, UQCRB, NDRG3, PSD3, TUBA1A, CKB, CXXC1, TOMM20, TSPAN7, MTPN, ZCRB1, RPL18A, ATP5PF, MGLL,
MYL12A, PLEKHB1, ADD1, DMTN, PSMB6, NOP53, AGAP3, ATP5F1D, GLO1, ATP5MC3, APP, PPP2R2C, RPS5, RACK1, ENO1, TOMM40, NAP1L2, CYFIP2, NME7, OMG, SNRNP48, S100A9, RIMS3, ARL6IP1, CYCS,
UGP2, TPT1, UBB, ATP5F1E, SCG5, RPS19, NDRG1, TCEAL6, KMT5C, PRG2, PEA15, NPM1, STMN2, SCD, SNAP91, DNAJC6, SLC12A5, RPS13, CELF3, CABP1, RPL36A, PRKAR1B, GNAQ, RBFOX1, QDPR,
TIMM8B, NMNAT2, MRFAP1, ADAR, NUAK1, NDUFA1, POLR2L, NDUFA12, RTN3, DCLK1, RPL37, RNF11, GABBR1, CD81, AP2A1, RPS7, PRAM1, CLU, SV2B, ZFAND2B, CHGA, DKK3, ATP6V0E2, SNX32, SYT1,
CRYAB, CCDC92, SLC6A17, MYL12B, LGALS1, ZNF28, PPA1, NDRG4, COXFA4, GKN1, GDI1, CDK2AP1, MAPT, SPOCK1, INPP5F, GAP43, DDOST, EIF3L, ZNF91, DIRAS2, UQCRH, BMERB1, ENSA, COX7A2, NAP1L1,
SRP9, SERF1A, GRTP1, OLFM1, TNPO2, PI4KA, SIRT2, PLEKHA7, MORF4L1, NDUFV2, PHYHIP, RING1, BEX2, RPL19, PLP1, RPLP2, IQCC, RAB6B, PEBP1, CS, B2M, MORF4L2, TMEM70, S100A10, AGPAT1,
NDUFB8, BAALC, RAB23, EHD3, VDAC2, RBFOX2, VAMP2, RETSAT, COX5B, ZMIZ1, EFHD2, NDUFB11, FTH1, SFTPA2, MRPL52, PAQR6, RAB40B, TMSB10, EML6, TSPYL1, RPL22, NCKAP1, ATP1B2, MT3, UBA1,
CDIPT, TMA7, ATP6V1B2, OAT, SNX10, CPE, RPL5, H2AZ1, FAU, PPP3CB, ITPK1, TCEAL2, NFE2L1, GABARAP, TF, SORL1, NONO, RPS8, RPS15A, REC114, RPLP1, ARPP19, RTN4, RPS6, USP48,
ATP6V0D1, TAGLN3, NGRN, RPS9, ATP5PD, BPHL, LONP1, HPRT1, SV2A, HDAC1, AARS1, VIM, DYNC2I2, POGZ, SKP1, COX7B, TRIM37, YWHAB, OCIAD1, NME2, ATP6V0C, VSNL1, NEDD8, SLC6A8, BLCAP,
UBL3, ZMYND11, PYM1, HSP90AB1, TERF2IP, RPH3A, ZNF786, MXRA7, PCP4, RUNDC3A, PRKCB, RPL39, NDUFC1, AKR1B1, ANK2, BEX3, TMEM59L, GLUL, TEX35, ANAPC11, RPL27A, FAM107A, YWHAH, DDX5, SARAF,
COX5A, TUBA4A, OFD1, GABARAPL2, NDUFB2, GOLT1A, ARL6IP5, SET, ELAVL3, VPS4A, MGST3, BEX4, APLP1, CST3, SPARCL1, RPS16, NDUFS2, CAMK2G, ARF3, RPL11, FAM133A, EEF2, ITM2B, WSB2, P4HTM,
LRCH4, NOMO1, YWHAE, GABBR2, SELENOW, H3-5, SERINC3, APMAP, METTL9, RPL27, CLIP3, TOMM7, LAMTOR1, RPS15, CLSTN1, SNN, TPI1, MRPL41, SNCA, MAGED1, WNT3A, XPNPEP3, CLTC, PFKM, SLC17A7,
ARHGAP21, RNPS1, NRN1, SCRN1, RPL34, SCAND3, NEFM, CYB5R3, UBA52, LDHA, UQCRFS1, PFKP, ARL8B, ATP6V1A, ATF4, GAS7, SLC1A3, GPRC5B, PRKACB, RAN, SEPTIN7, SERPINE2, SOD1, PRKAR1A, RPL30,
HNRNPK, RPL37A, CAMK2N1, EIF3K, PMP2, PGK1, SERPINI1, CWC22, EIF1, COX6A1, DNM3, TMSB4X, KIAA0513, YPEL5, AHCYL1, DNM1, EIF4A2, ACTR10, EIF3CL, CSRP1, RTN1, DBNDD2, SLC9A7, SCRG1, CALM2,
PSMB3, ABAT, TIMM22, RPL35A, HAX1, EEF1A2, RPS18, UCHL1, TRIR, ALDOC, YWHAQ, NDUFC2, RPS25, HTRA1, GPX4, RPL6, SLC25A6, PACSIN1, TBCB, PHB2, GHITM, RIPK2, RPL4, RPS29, LZTS1,
ROMO1, PCDH9, NSF, NRGN, SPTBN1, SLC25A3, HSPA8, COX6B1, HIGD1A, DYNC1H1, TSC22D1, TMPRSS4, TM2D3, NISCH, RGS4, SLC25A5, DPYSL2, CBX6, ADD3, GFAP, TAC4, MTCH1, SNU13, MAP1B, DSTN,
SYT4, ASNS, TLCD3B, FSCB, RPL8, STXBP1, MAST3, PTP4A2, CSNK2B, RRAGA, WASF3, ATP2A2, NDUFS5, AP2M1, EPB41L5, JUND, MED10, EIF4H, CALM1, INA, PGRMC1, ENC1, UQCRQ, GPM6B, DYNLT3,
ATP5F1A, CHN1, PIP4K2A, WDR82, EDF1, NDUFB4, OAZ1, ATP6V1F, DNAJC5, RPS26, GJA1, COX8A, ATP5PO, SEC62, HNRNPH2, DYNLL1, ATP1B3, PLCD3, CIRBP, NEFH, RPS23, NDUFB1, KIF23, PKM, GARS1,
VPS52, RPS28, NUP210L, MEF2C, DDX39B, ARV1, CNDP2, NDRG2, SCOC, PFN2, RPL10A, GTF2I

Gene set: SUBTHALAMIC NUCLEUS
